CELSR2
Homo sapiens, miEAA, miRTarBase mature

microRNAs (21):
hsa-miR-10a-3p, hsa-miR-1238-3p, hsa-miR-1343-5p, hsa-miR-3150a-3p, hsa-miR-3150b-3p, hsa-miR-4689, hsa-miR-4784, hsa-miR-491-5p, hsa-miR-6134, hsa-miR-627-3p, hsa-miR-670-3p, hsa-miR-6763-5p, hsa-miR-6780a-3p, hsa-miR-6825-5p, hsa-miR-6858-5p, hsa-miR-7106-5p, hsa-miR-7111-3p, hsa-miR-744-3p, hsa-miR-765, hsa-miR-92a-2-5p, hsa-miR-939-5p
